# CLINT1

Organism: Homo sapiens
Source: Harmonizome dataset Pathway Commons Protein-Protein Interactions
Set type: interacting protein
Association: protein-protein associations from low-throughput or high-throughput protein-protein interaction data
Measurement: association by data aggregation

clathrin interactor 1. This gene encodes a protein with similarity to the epsin family of endocytic adapter proteins. The encoded protein interacts with clathrin, the adapter protein AP-1 and phosphoinositides. This protein may be involved in the formation of clathrin coated vesicles and trafficking between the trans-Golgi network and endosomes. Mutations in this gene are associated with a susceptibility to schizophrenia and psychotic disorders. Alternate splicing results in multiple transcript variants. [provided by RefSeq, Sep 2010] (NCBI Entrez Gene Database, 9685)

Genes (966):
MAP1LC3B PLK1 HUWE1 GOLGB1 GRN SUGT1 KIF21A FANCI SEH1L PLOD1 RPS14 RPL8 GNB3 POLR3D AP2A2 CARD10 MSH6 PIK3CG RUVBL2 THAP1 PSMD3 SYMPK FOXK2 OXSR1 MAP4
LMO7 IL1RAPL1 RFX1 KPNB1 PRKAR2A FASN EXOC7 PAN2 FLNC KPNA2 TUBA4A GTPBP1 MYL12B RANBP2 STBD1 GBE1 DYNC1LI2 EPRS1 KRT24 CSE1L CDC42BPB NUP155 RPS13 RBM39 PELO
MYCBP2 IQSEC1 ARCN1 KRT1 CAND1 PSMC5 DDX47 RAD18 HACD3 DDX39B PSMC1 LIMS1 HLA-A PRPF38B UBA52 PCMT1 TNFAIP2 TIA1 CNOT10 SIN3A AIFM1 PTBP3 RPL13 EIF3B HAUS7
DNAJA1 HDAC2 RBMX MYH9 PIK3C2A WDR33 CCNB1 ORC2 CSNK2A2 TAF15 PARVB TPR TRIM41 DLAT TJP1 AHCY RPL11 GTF2I CFTR DEPDC7 CUL1 FEN1 TRIM28 SMARCA5 DDX19B
ANAPC2 LENG9 PPM1D TWF1 ANXA11 HSPA7 KANSL1 PFKM PSMD1 PIP SRSF1 RAB5B HSPA4 MTA2 CDC73 HSPA12A KIF23 LRRC47 DLD ARF4 ARF1 CCT6A AGO1 HNRNPH2 CST4
SNRNP200 AKAP8 SAR1B KEAP1 LRRC40 PICALM POLR3E DTYMK CAPZA1 USP49 ZNF326 CPSF3 MYO1D RPS6 PDIA6 HBS1L HELLS MARCKS CDC42 PRKCI LRRFIP2 RBM15 RAB7A DDX41 AFG2A
NRG1 MIF ANAPC7 RNPS1 KIF11 UMPS NUP107 TUFM CPSF6 SMARCD1 RTKN2 DIAPH1 PKM PRPF6 INTS6 CLPB CDC20 PSMD2 SETX HIC2 SNRNP70 DDX39A ALDH3A2 POFUT2 HCLS1
EIF4A2 HSPD1 SNHG32 CIZ1 SPTAN1 MYBBP1A EXOSC2 ZCCHC8 CYP2C8 ACTBL2 FOXK1 IPO7 ABCF3 SNRPC VPS4B RANGAP1 RPS20 SEPTIN11 UPF1 KLHL12 PRCC RFX5 PRKDC ILF2 RPL18A
NIPBL XPO5 NIPSNAP1 EEF1A1 HDAC1 NUP214 NIBAN2 LTV1 WASF2 DENND3 HNRNPF DNAJC7 STX7 ELP1 SF3A2 CCT8 TNRC6B KYAT3 FLOT2 HNRNPK GRWD1 BUB3 NAT10 F8 CALU
TUBGCP2 UBC DOCK1 LLGL1 NFKB2 HDLBP COPB2 PLEKHA6 SMARCC1 PCBP1 ALDOA CNOT1 FANCD2 NCOA5 ERCC6L REPS1 ACTN1 NSF TUBB RNF130 SMCHD1 XPO1 STAMBPL1 EIF5A TANC2
PLRG1 ERCC1 SF3B1 EXO1 CHEK1 RPLP2 USO1 ACTL6A APOA2 NEK9 CSTF3 SNX12 RPL5 HADHB HNRNPUL1 HSP90AB2P NME1 HNRNPD RPS16 AGO3 RBM22 CCT4 TUBGCP4 ANXA7 GGA3
SF3B2 SHCBP1 CLASP1 PLEC GART DDX42 ATP1A1 EIF4G2 PLA2G4A SCAF8 ATG4A RNF17 SMC2 ANXA4 TBC1D2B GNAI2 ARGLU1 BTAF1 CDKN2AIP PFKL DYNC1H1 CDC16 GMDS ACTR1A YAE1
NCAPD2 SSR4 PCNA SREK1 BAZ1A PURA CHTOP LDHA HSPA5 SH3KBP1 YWHAG PRDX2 PARVA PSMB5 PDLIM7 GDI1 TAF5L CTPS1 MAP2K4 KNL1 SRP68 HSPA1B PSMC4 MTREX UBE2S
RBM45 EIF2S3 STAT3 EEF1A2 VAMP2 HNRNPA2B1 MCCC2 ADCY8 DNM1 STRBP TARDBP XRN2 SLC25A3 DAZAP1 ATP5F1B MED16 COPZ1 HNRNPA1 SEPTIN2 SNRNP40 CD9 VIM PRPF39 EXOSC10 RAB8A
CTNND1 DOCK5 USP39 SAFB GSTP1 GPS2 COPA MTHFD1L ZC3H18 AP1G1 KHDRBS1 GABARAP SEC61A1 RPLP0 CDH1 NBN PHACTR4 RFC4 NCOR1 EPB41L2 GGA1 HSPB1 SMARCE1 AFP SF3B3
GTF3C5 PKN2 MAP7D1 MYL12A SENP3 DHX9 IRS4 RPA2 SRP9 RBBP4 SMC4 POLR1C PCBP2 RPL14 WDR18 SLC25A5 HNRNPAB ALB GULP1 UPF2 FAF1 GGA2 HIRA UNC45A CPSF7
ATG3 MED12 RASSF5 EPPK1 KRT13 RPA1 NAP1L1 LAS1L SQSTM1 PSMC6 RNF32-DT RPS6KA4 RPS28 SERPINH1 BZW1 SAP18 CAD LRRC1 RPS8 SPTBN1 TFG HNRNPH3 NONO GEMIN4 DSP
KRT2 HSPA4L DCTN2 CTNNA1 DYNC1LI1 SCYL2 NCAPH MRPS22 DIDO1 SMARCB1 VPS51 IQGAP2 BRD7 RAD50 TSG101 GYS1 DARS1 RYK SRRT TUBB4B SMARCC2 RPS4X MRPS11 CLTA STAG2
PNN DDB1 S100A9 COPG1 PCNT SMC1A DAP3 MARS1 CSTB KIF5B TECR MUC2 FLNA LRWD1 ADNP TRAP1 EWSR1 PRPF3 EIF4A1 RASSF1 SDHA NSUN5 MPP2 NSMAF KIF5A
RIF1 ARPC3 SRP14 MDN1 EPCAM RAVER1 SMARCAD1 NELFB SRPX CAPNS1 ARFIP1 CPSF2 RPA3 EIF5B TMEM160 ARID1A ADD1 ECT2 CUL3 CALM1 OAT HSP90B1 PRKAR1A NAP1L4 PABPC1
RBM12B MED4 POLD1 SUMO1 KRT5 MAP2K7 SLK PLOD3 SEC24B LGALS4 C18orf32 COPG2 NUF2 PSMC2 YEATS4 YLPM1 ERAL1 HNRNPDL COPS5 SLC25A6 AP1B1 SYNCRIP MUC13 IPO9 U2SURP
RACGAP1 BUB1 SAFB2 TLN1 MRPS14 SEPTIN7 DAB2 PPP1CC DGAT2L7P U2AF2 CDC5L ETV6 RAB1A SERBP1 AP3S1 APOBEC3B LIMA1 TUBB1 EDC4 ASPH CHD1L EXOC4 PPIA ELOB ENAH
STK24 USP24 DDX1 MELK STK3 CANX BRD4 RALY HSPA8 SNAPC4 RABGAP1 DNAAF4 SF3A1 RBMXL2 TRIP13 LGALS3BP HIP1R ATG7 DNM1L CCT5 AP2A1 EIF2B4 SNX2 CKAP5 HSP90AB1
HNRNPA0 EZR SNX9 KRT27 VPS36 PSMD13 HNRNPC TCP1 ANLN MYO15B ACTR2 SPEN NFXL1 SRSF9 CNOT12 CDK9 ATG4B EIF2D RFC2 XPNPEP3 BRD2 U2AF1 TPX2 DDX3X RPL24
SAMHD1 CD2AP NEK1 PUM1 RPL3 EXOC2 STAMBP WSB1 KCTD10 HLTF AP2M1 ACTG1 NUDT21 TIMM50 HADHA MYL6 TPM3 FHOD1 EIF5A2 TUBA3C VSNL1 RPL6 IQGAP1 PEF1 TIAM1
EPS8L2 SHC1 BCLAF1 JUN GSDME RPL38 RPL31 SRSF3 PAK4 RPS3 CDKN1A FLNB CCT3 PRDX3 SQOR MVP MTAP SFPQ TUBA1C VPS33A MAP1S PPP1CA MRE11 MYH14 RPS17
G3BP1 KRT71 ATP2A3 PTBP1 EEF2 EHD1 RAB5C GABARAPL1 ATP5F1A BEND5 ILF3 SH3BGRL2 DDX17 SNRPD1 AMPD1 RAB11A WFS1 EPB41L3 TJP3 SSRP1 SRSF4 SRP54 HSPH1 MAT2A RPS9
NUCLEOLIN MAD1L1 MCM3 AGO2 MAP7 TMOD3 RBBP5 EPB41 DDX19A SLC25A13 CKB KIF2C ROCK2 RBM4 COXFA4 RPS2 ETF1 PSMD12 PRPF8 RFC5 CFL1 HSPA6 ANXA6 HNRNPL TMPO
AURKB ANAPC1 ELAVL1 AKR7A2 BID CD59 FLG2 GATAD2A TUBGCP3 UBA5 KIF4A ITPK1 BCAS2 MTHFD1 DNM2 GFAP MS4A5 ACTB KRT75 NDC80 PLD2 SYNJ2 CHMP3 KRT10 SEC23A
TRIM21 PDCD6 RCC2 KHSRP MAP1A CSNK2A1 RCOR1 COPB1 RAB5A SFI1 SCRIB HNRNPUL2 MX1 HNRNPM ATG2A STAB1 HNRNPR IPO5 ZNF638 TRUB1 UBE2N CLTC RHOC ZFTRAF1 MYL6B
TLN2 SSUH2 SMN2 AP2B1 NF1 BRD8 KRT14 DDX5 MARK2 WRNIP1 RPL18 EEF1G RTCB SRRM2 ARHGEF2 PITPNB SRRM1 ABCF1 RPLP1 FUNDC1 CAPG DHX15 MSN RBM17 UBN1
HSPA9 MAP1LC3C GABARAPL2 PPA1 EFTUD2 EIF3I MED12L ERH VPS33B C1QBP PTBP2 TRRAP PSTPIP2 RPL21 CLTCL1 VAMP8 NUP93 SNRPE MAP1LC3A DRG1 CDC23 STX8 STK4 RAB3GAP2 SH3D19
BUB1B ATG5 HSP90AA1 KRT9 TUBB2A GTF3C2 LMNA CLCA1 CWC15 LIN7C SORL1 MTA3 SNRPA RXRB FYCO1 SET NACC1 SEPTIN9 CHD8 RAC2 ACTA2 PPFIA1 SF3A3 ALDH1B1 UCHL5
CCT7 SMC3 RPL22 GRB2 USP10 NUDC KBTBD6 MACF1 RPL4 SART1 CCT2 PRP4K GMPS SRP72 CEP170 RNF2 HNRNPCL1 PRDX6 SEC24C HMX2 IQCB1 RFC3 EHD4 ENO2 ATP2A2
VAMP7 SUPT16H TRMT1L MOV10 CHERP DNAJC10 THRAP3 SNRPG TXN SRSF2 RRP1 MAGEE2 GNA11 UBE2M NPM1 MDH2 EIF3G DMAP1 EHMT1 PFKP APOL2 RUVBL1 FERMT1 ANXA1 PGAM5
EXOC5 THOC6 SSBP1 EPS15 YWHAE PHGDH PDXK MYO1B KDM1A AHNAK SRSF7 RBM7 RBM15B MATR3 NEDD4 DOCK7 RBM14 PPP2R1A PSAP CAPZA2 BAG4 INTS1 CNOT3 ZBTB7C PSMC3
TRA2A ATG16L1 CEP250 DDX20 DDX6 DPP3 ORC3 ARHGEF1 ZC3HC1 RAC1 EPS8 INTS8 DHX8 TNPO1 WDR11 SRSF10 TIAL1 ATAD3A HNRNPH1 RCBTB1 HAX1 RACK1 NFKB1 SNRPD3 PARP1
RBBP6 TUBG1 SORBS1 MAP1B GAPDH PDCD6IP VTA1 SHROOM3 UBL4A GNAS FUS GET3 SNW1 HNRNPU IGF2BP1 SNRPA1 RPS6KB2 INTS3 GEMIN6 DOCK8 H2BC21 MSH2 CDC27 PSMD11 NIPSNAP2
SVIL PRDX1 TBL1XR1 EIF4A3 RAB3GAP1 HNRNPA3 KBTBD7 RBM3 RBBP7 UBE2L3 ELF2 OSBPL10 PRPF19 GCN1 HSPA1L MMP2

Link: http://www.ncbi.nlm.nih.gov/gene/9685
